Organism: Bos taurus
Source: Gene Ontology annotations
Aspect: molecular function
Evidence codes: IBA biological aspect of ancestor; IEA electronic annotation; IMP mutant phenotype; ISS sequence or structural similarity

Genes annotated directly (2):
- GHRH: enables, IMP PMID:3131169; IEA; IBA
- GHRL (ghrelin and obestatin prepropeptide): enables, IEA; ISS; IBA

GO term: growth hormone-releasing hormone activity
The action characteristic of growth hormone-releasing hormone, any of a family of peptide hormones that act on the anterior pituitary to stimulate the secretion of growth hormone and exert a trophic effect on the gland.
Identifier: GO:0016608
Synonyms: GHRF activity; GHRH activity
Parent terms: is a hormone activity
